LINC00240 (long independently transcribed non-coding RNA 240)
Homo sapiens, LncTarD

Positively regulated targets (1):
- STAT3 (signal transducer and activator of transcription 3): Cervical cancer, ceRNA(miR-124-3p), cancer progression(+);cytotoxicity(-); PMID 31904481
